GO term: syntaxin binding
Species: Rattus norvegicus
Database: Gene Ontology annotations
Description: Binding to a syntaxin, a SNAP receptor involved in the docking of vesicles.
Identifier: GO:0019905
Parent terms: is a SNARE binding
Child terms with annotated genes: syntaxin-1 binding (15); syntaxin-3 binding (3)
Aspect: molecular function
Evidence codes: IBA biological aspect of ancestor; IDA direct assay; IPI physical interaction

Genes annotated directly (13):
- Bet1 (Bet1 golgi vesicular membrane trafficking protein): enables, IPI with Stx17 PMID:10930465
- Napa (NSF attachment protein alpha): enables, IDA PMID:11931741
- Napb (NSF attachment protein beta): enables, IDA PMID:11931741
- Scfd1 (sec1 family domain containing 1): enables, IPI with Stx17 PMID:10930465; IBA
- Sec22b (SEC22 homolog B, vesicle trafficking protein): enables, IPI with Stx17 PMID:10930465
- Syt1 (synaptotagmin 1): enables, IPI with Stx2 PMID:10397765; IPI with Stx4 PMID:10397765; IDA PMID:7791877
- Syt2 (synaptotagmin 2): enables, IDA PMID:7791877
- Syt4 (synaptotagmin 4): enables, IPI with Stx2 PMID:10397765; IPI with Stx4 PMID:10397765; IPI with Stx6 PMID:16618809
- Syt5 (synaptotagmin 5): enables, IDA PMID:7791877
- Syt7 (synaptotagmin 7): enables, IDA PMID:7791877
- Unc13a (unc-13 homolog A): enables, IDA (has input Stx2) PMID:9895278
- Unc13b (unc-13 homolog B): enables, IDA (has input Stx2) PMID:9895278
- Unc13c (unc-13 homolog C): enables, IDA (has input Stx2) PMID:9895278

Genes annotated directly: enables, IBA (10):
Vamp3 Snap47 Snap23 Stxbp5 Snap29 Stxbp5l Vps52 Vamp8 Vamp1 Vps54

Shown not to apply (2):
- Syt4 : enables, IDA PMID:7791877
- Syt8 (synaptotagmin 8): enables, IDA PMID:7791877

Further genes annotated to more specific terms (10):
- Stxbp3 (syntaxin binding protein 3)
- Cplx2 (complexin 2)
- Syp (synaptophysin)
- Snap25 (synaptosome associated protein 25)
- Vamp2 (vesicle-associated membrane protein 2)
- Stxbp1 (syntaxin binding protein 1)
- Stxbp2 (syntaxin binding protein 2)
- Prrt2 (proline-rich transmembrane protein 2)
- Cplx1 (complexin 1)
- Slc6a4 (solute carrier family 6 member 4)
